Transcription factor: Spdef (SAM pointed domain containing ets transcription factor)
Species: Mus musculus
Database: TFLink, small-scale evidence

Targets (6):
- Scgb1a1 (secretoglobin, family 1A, member 1): inferred by curator [TRRUST]; PMID 29087512, 17347682
- Foxj1 (forkhead box J1): inferred by curator [TRRUST]; PMID 29087512, 17347682
- Sftpc (surfactant associated protein C): inferred by curator [TRRUST]; PMID 29087512, 17347682
- Birc5 (baculoviral IAP repeat-containing 5): inferred by curator [TRRUST]; PMID 16897429, 29087512
- Cdkn1a (cyclin dependent kinase inhibitor 1A): inferred by curator [TRRUST]; PMID 20139077, 29087512
- Sox17 (SRY (sex determining region Y)-box 17): inferred by curator [TRRUST]; PMID 29087512, 17347682
